Organism: Mus musculus
Source: MSigDB 2026.2.Mm, GO molecular function

Members (50):
- Asic1 (acid-sensing ion channel 1)
- Asic2 (acid-sensing ion channel 2)
- Asic3 (acid-sensing ion channel 3)
- Asic4 (acid-sensing ion channel family member 4)
- Asic5 (acid-sensing ion channel family member 5)
- Cacna1g (calcium channel, voltage-dependent, T type, alpha 1G subunit)
- Cacna1h (calcium channel, voltage-dependent, T type, alpha 1H subunit)
- Cacna1i (calcium channel, voltage-dependent, alpha 1I subunit)
- Gria2 (glutamate receptor, ionotropic, AMPA2 (alpha 2))
- Grik1 (glutamate receptor, ionotropic, kainate 1)
- Grik2 (glutamate receptor, ionotropic, kainate 2 (beta 2))
- Grik3 (glutamate receptor, ionotropic, kainate 3)
- Grik4 (glutamate receptor, ionotropic, kainate 4)
- Grik5 (glutamate receptor, ionotropic, kainate 5 (gamma 2))
- Grin1 (glutamate receptor, ionotropic, NMDA1 (zeta 1))
- Hcn1 (hyperpolarization activated cyclic nucleotide gated potassium channel 1)
- Hcn2 (hyperpolarization-activated, cyclic nucleotide-gated K+ 2)
- Hcn3 (hyperpolarization-activated, cyclic nucleotide-gated K+ 3)
- Hcn4 (hyperpolarization-activated, cyclic nucleotide-gated K+ 4)
- Kcnk1 (potassium channel, subfamily K, member 1)
- Kcnk3 (potassium channel, subfamily K, member 3)
- Kcnk9 (potassium channel, subfamily K, member 9)
- Mcoln1 (mucolipin 1)
- Mcoln3 (mucolipin 3)
- Nalcn (sodium leak channel, non-selective)
- P2rx7 (purinergic receptor P2X, ligand-gated ion channel, 7)
- Pkd2 (polycystin 2, transient receptor potential cation channel)
- Pkd2l1 (polycystic kidney disease 2-like 1)
- Scn10a (sodium channel, voltage-gated, type X, alpha)
- Scn11a (sodium channel, voltage-gated, type XI, alpha)
- Scn1a (sodium channel, voltage-gated, type I, alpha)
- Scn2a (sodium channel, voltage-gated, type II, alpha)
- Scn2b (sodium channel, voltage-gated, type II, beta)
- Scn3a (sodium channel, voltage-gated, type III, alpha)
- Scn3b (sodium channel, voltage-gated, type III, beta)
- Scn4a (sodium channel, voltage-gated, type IV, alpha)
- Scn4b (sodium channel, type IV, beta)
- Scn5a (sodium channel, voltage-gated, type V, alpha)
- Scn7a (sodium channel, voltage-gated, type VII, alpha)
- Scn8a (sodium channel, voltage-gated, type VIII, alpha)
- Scn9a (sodium channel, voltage-gated, type IX, alpha)
- Scnn1a (sodium channel, nonvoltage-gated 1 alpha)
- Scnn1b (sodium channel, nonvoltage-gated 1 beta)
- Scnn1g (sodium channel, nonvoltage-gated 1 gamma)
- Slc4a11 (solute carrier family 4, sodium bicarbonate transporter-like, member 11)
- Tmem43 (transmembrane protein 43)
- Tpcn1 (two pore channel 1)
- Tpcn2 (two pore segment channel 2)
- Trpm5 (transient receptor potential cation channel, subfamily M, member 5)
- Trpv3 (transient receptor potential cation channel, subfamily V, member 3)

Gene set: GOMF_SODIUM_CHANNEL_ACTIVITY
sodium channel activity
Exact source: GO:0005272
